PPP3R1
Homo sapiens, miEAA, NPInter mature

microRNAs (144):
hsa-miR-105-3p, hsa-miR-106a-3p, hsa-miR-106b-3p, hsa-miR-1206, hsa-miR-1226-3p, hsa-miR-1261, hsa-miR-1267, hsa-miR-1283, hsa-miR-1306-3p, hsa-miR-136-3p, hsa-miR-141-3p, hsa-miR-145-3p, hsa-miR-147a, hsa-miR-17-3p, hsa-miR-181a-2-3p, hsa-miR-181a-3p, hsa-miR-181b-5p, hsa-miR-181c-3p, hsa-miR-181d-5p, hsa-miR-185-3p, hsa-miR-186-3p, hsa-miR-187-3p, hsa-miR-188-3p, hsa-miR-190a-5p, hsa-miR-190b-5p,
hsa-miR-194-5p, hsa-miR-196a-3p, hsa-miR-196b-3p, hsa-miR-197-3p, hsa-miR-200a-3p, hsa-miR-200b-3p, hsa-miR-200c-3p, hsa-miR-204-5p, hsa-miR-205-3p, hsa-miR-20a-3p, hsa-miR-20b-3p, hsa-miR-21-3p, hsa-miR-211-5p, hsa-miR-2115-3p, hsa-miR-216b-5p, hsa-miR-221-3p, hsa-miR-222-3p, hsa-miR-27a-3p, hsa-miR-27b-3p, hsa-miR-298, hsa-miR-299-3p, hsa-miR-302a-3p, hsa-miR-302b-3p, hsa-miR-302c-3p, hsa-miR-302d-3p,
hsa-miR-302e, hsa-miR-3065-3p, hsa-miR-3123, hsa-miR-3125, hsa-miR-3148, hsa-miR-3155a, hsa-miR-3163, hsa-miR-3170, hsa-miR-3176, hsa-miR-3182, hsa-miR-3188, hsa-miR-335-3p, hsa-miR-342-3p, hsa-miR-34a-3p, hsa-miR-34c-3p, hsa-miR-369-3p, hsa-miR-372-3p, hsa-miR-373-3p, hsa-miR-379-3p, hsa-miR-410-3p, hsa-miR-411-3p, hsa-miR-421, hsa-miR-4252, hsa-miR-4259, hsa-miR-4262,
hsa-miR-4263, hsa-miR-4272, hsa-miR-4277, hsa-miR-4287, hsa-miR-429, hsa-miR-4299, hsa-miR-4306, hsa-miR-4318, hsa-miR-4328, hsa-miR-448, hsa-miR-449a, hsa-miR-449b-3p, hsa-miR-450b-3p, hsa-miR-484, hsa-miR-485-3p, hsa-miR-487a-3p, hsa-miR-493-3p, hsa-miR-495-3p, hsa-miR-497-3p, hsa-miR-513b-5p, hsa-miR-514a-3p, hsa-miR-514b-3p, hsa-miR-516a-3p, hsa-miR-516b-3p, hsa-miR-518a-3p,
hsa-miR-519a-3p, hsa-miR-519b-3p, hsa-miR-519c-3p, hsa-miR-519d-3p, hsa-miR-520a-3p, hsa-miR-520b-3p, hsa-miR-520c-3p, hsa-miR-520d-3p, hsa-miR-520e-3p, hsa-miR-524-3p, hsa-miR-525-3p, hsa-miR-526b-3p, hsa-miR-527, hsa-miR-532-3p, hsa-miR-543, hsa-miR-548a-3p, hsa-miR-548d-3p, hsa-miR-548e-3p, hsa-miR-548f-3p, hsa-miR-548g-3p, hsa-miR-548v, hsa-miR-548x-3p, hsa-miR-556-3p, hsa-miR-561-3p, hsa-miR-576-3p,
hsa-miR-580-3p, hsa-miR-582-3p, hsa-miR-587, hsa-miR-609, hsa-miR-619-3p, hsa-miR-626, hsa-miR-640, hsa-miR-659-3p, hsa-miR-660-5p, hsa-miR-7-1-3p, hsa-miR-7-2-3p, hsa-miR-758-3p, hsa-miR-802, hsa-miR-874-3p, hsa-miR-892a, hsa-miR-892b, hsa-miR-922, hsa-miR-93-3p, hsa-miR-941
